GO term: 4-hydroxy-3-methoxy-5-polyprenylbenzoate decarboxylase activity
Species: Macaca mulatta
Database: Gene Ontology annotations
Description: Catalysis of the reaction: a 4-hydroxy-3-methoxy-5-(all-trans-polyprenyl)benzoate + H+ = a 2-methoxy-6-(all-trans-polyprenyl)phenol + CO2.
Identifier: GO:0120539
Parent terms: is a carboxy-lyase activity
Aspect: molecular function
Evidence codes: IBA biological aspect of ancestor; IEA electronic annotation

Genes annotated directly (1):
- COQ4 (coenzyme Q4): enables, IEA; IBA
